Organism: Mus musculus
Source: miEAA, GO Annotations indirect mature

microRNAs (2):
mmu-miR-10a-5p, mmu-miR-139-5p

microRNA set: detection of light stimulus (GO:0009583)
